Organism: Homo sapiens
Source: miEAA, GO Annotations indirect mature

microRNAs (194):
hsa-miR-1-3p, hsa-miR-101-5p, hsa-miR-103a-3p, hsa-miR-103b, hsa-miR-106b-5p, hsa-miR-107, hsa-miR-1226-5p, hsa-miR-124-3p, hsa-miR-1252-3p, hsa-miR-126-3p, hsa-miR-1267, hsa-miR-1277-5p, hsa-miR-129-5p, hsa-miR-1303, hsa-miR-1304-5p, hsa-miR-1323, hsa-miR-142-3p, hsa-miR-142-5p, hsa-miR-148a-5p, hsa-miR-155-5p, hsa-miR-17-5p, hsa-miR-182-3p, hsa-miR-183-3p, hsa-miR-183-5p, hsa-miR-18a-5p,
hsa-miR-18b-5p, hsa-miR-1909-5p, hsa-miR-190a-3p, hsa-miR-193b-3p, hsa-miR-197-3p, hsa-miR-205-5p, hsa-miR-206, hsa-miR-20a-5p, hsa-miR-20b-5p, hsa-miR-2110, hsa-miR-214-3p, hsa-miR-216b-3p, hsa-miR-217-5p, hsa-miR-223-3p, hsa-miR-25-3p, hsa-miR-26b-5p, hsa-miR-27a-3p, hsa-miR-27b-3p, hsa-miR-29a-5p, hsa-miR-302c-3p, hsa-miR-302f, hsa-miR-3074-3p, hsa-miR-30a-5p, hsa-miR-30b-5p, hsa-miR-30c-5p,
hsa-miR-30d-5p, hsa-miR-30e-5p, hsa-miR-3124-3p, hsa-miR-3126-5p, hsa-miR-3150a-3p, hsa-miR-3162-3p, hsa-miR-3163, hsa-miR-3194-3p, hsa-miR-32-3p, hsa-miR-32-5p, hsa-miR-329-3p, hsa-miR-335-5p, hsa-miR-3606-3p, hsa-miR-3613-3p, hsa-miR-362-3p, hsa-miR-363-3p, hsa-miR-3667-3p, hsa-miR-367-3p, hsa-miR-367-5p, hsa-miR-3672, hsa-miR-3681-5p, hsa-miR-377-3p, hsa-miR-383-5p, hsa-miR-3920, hsa-miR-3941,
hsa-miR-3977, hsa-miR-410-3p, hsa-miR-412-3p, hsa-miR-4260, hsa-miR-4271, hsa-miR-4280, hsa-miR-4286, hsa-miR-4302, hsa-miR-4423-5p, hsa-miR-4446-5p, hsa-miR-4452, hsa-miR-448, hsa-miR-450a-2-3p, hsa-miR-4510, hsa-miR-4524a-3p, hsa-miR-4533, hsa-miR-4635, hsa-miR-4697-3p, hsa-miR-4699-3p, hsa-miR-4714-5p, hsa-miR-4724-3p, hsa-miR-4725-3p, hsa-miR-4734, hsa-miR-4735-3p, hsa-miR-4747-5p,
hsa-miR-4755-5p, hsa-miR-4760-5p, hsa-miR-4762-3p, hsa-miR-4766-5p, hsa-miR-4778-3p, hsa-miR-4789-3p, hsa-miR-4789-5p, hsa-miR-4797-5p, hsa-miR-484, hsa-miR-488-3p, hsa-miR-491-3p, hsa-miR-5002-5p, hsa-miR-5006-3p, hsa-miR-5007-5p, hsa-miR-5011-5p, hsa-miR-513a-3p, hsa-miR-513c-3p, hsa-miR-5196-5p, hsa-miR-5197-5p, hsa-miR-519d-3p, hsa-miR-520f-3p, hsa-miR-548a-3p, hsa-miR-548an, hsa-miR-548ar-3p, hsa-miR-548at-5p,
hsa-miR-548av-3p, hsa-miR-548av-5p, hsa-miR-548az-3p, hsa-miR-548e-3p, hsa-miR-548f-3p, hsa-miR-548g-3p, hsa-miR-548j-3p, hsa-miR-548k, hsa-miR-548n, hsa-miR-548o-3p, hsa-miR-556-3p, hsa-miR-5572, hsa-miR-558, hsa-miR-5582-3p, hsa-miR-5584-3p, hsa-miR-5589-3p, hsa-miR-5590-3p, hsa-miR-561-3p, hsa-miR-5680, hsa-miR-5681a, hsa-miR-5691, hsa-miR-5694, hsa-miR-577, hsa-miR-584-3p, hsa-miR-593-3p,
hsa-miR-603, hsa-miR-6073, hsa-miR-6127, hsa-miR-6129, hsa-miR-6130, hsa-miR-6133, hsa-miR-615-3p, hsa-miR-6501-5p, hsa-miR-670-5p, hsa-miR-6728-3p, hsa-miR-6730-5p, hsa-miR-6733-3p, hsa-miR-6734-3p, hsa-miR-6734-5p, hsa-miR-6752-3p, hsa-miR-6754-3p, hsa-miR-6763-5p, hsa-miR-6780b-5p, hsa-miR-6805-3p, hsa-miR-6807-3p, hsa-miR-6810-5p, hsa-miR-6828-3p, hsa-miR-6834-5p, hsa-miR-6849-5p, hsa-miR-6857-5p,
hsa-miR-6864-3p, hsa-miR-6868-3p, hsa-miR-6875-3p, hsa-miR-6875-5p, hsa-miR-6883-3p, hsa-miR-744-3p, hsa-miR-767-3p, hsa-miR-7849-3p, hsa-miR-7852-3p, hsa-miR-8054, hsa-miR-8055, hsa-miR-8061, hsa-miR-8062, hsa-miR-8080, hsa-miR-8485, hsa-miR-92a-3p, hsa-miR-92b-3p, hsa-miR-93-5p, hsa-miR-9500

microRNA set: sequestering of actin monomers (GO:0042989)
